# SKMEL5

Organism: Homo sapiens
Source: Harmonizome dataset Achilles Cell Line Gene Essentiality Profiles
Set type: cell line
Association: gene-cell line associations by sensitivity of cell line to gene knockdown
Measurement: relative cell proliferation

Human caucasian skin melanoma cell line; established from a 24 year old Caucasian female. Derived from: axillary node. (BRENDA Tissue and Enzyme Source Ontology, BTO_0002134)

Increased fitness (210):
SOD3, ERH, ZC3H13, EFTUD2, ZNF791, DDX31, ZFP28, CD300C, CRNN, PPM1M, CFD, MXD3, RUVBL1, NRTN, NOXA1, UBQLN4, SGCB, SAP30L, CANX, CCNG1, ABHD13, SLC29A3, GMPS, EGR3, GAP43,
ONECUT2, EXOSC2, USP39, NKX2-5, CLDN18, ICAM4, PPT2-EGFL8, ATP1A1, LANCL1, U2AF2, FZD8, BMP8A, TUSC2, HOXA13, SRSF3, CIITA, RXRB, HLA-DRB5, MYC, PMPCB, PEBP4, POLR2D, TGFB1, APOBEC3F, DMTF1,
CAMK1, PTPN11, IREB2, EIF2B4, RP1, AOC3, PCDHGB3, EIF3I, SRRT, SF3A1, GBA2, CD8B, TAS2R50, WTAP, RREB1, PITRM1, SNRPG, SCN1A, ZNF211, CCT6A, KCNG4, CNP, ADAMTS13, P2RX7, IKZF5,
MBD3, E2F1, RAB43, RPS3, HMOX2, BGLAP, TSPO, EPRS1, AOX1, GNG7, TFDP2, ASAH2, RING1, NEFL, VPS13D, SLC34A2, CDK2, EMP2, CACNA2D1, AMD1, GPR31, PDE7A, SYT11, BCAS2, SF3A3,
B3GAT2, DDX51, DARS1, PMF1-BGLAP, CRMP1, SLC10A3, VRK3, PSMC3, XBP1, DEFA3, RAB11FIP5, PPWD1, SF3B3, U2AF1L4, UBE2R2, LOC647208, RUVBL2, GSS, SIRT4, TBP, PPP2R3B, LMNA, PLEKHA5, LOC390705, PSMD12,
DRAP1, SF3B4, AANAT, CP, SCYL3, POLR1C, SNRNP70, KLK15, GPR146, KRT6C, SV2B, SOX14, MED13L, SDR9C7, POLR1B, FUT6, FLNB, ADSS2, CHID1, HECTD1, NEB, ADAR, KISS1, POLR2I, GABRR3,
PAQR3, AQR, NAA38, H2AC15, CTNNBL1, PTGER1, DTNB, DYNC1H1, CYP2W1, GNE, MAGI1, NR2F6, PABPN1, MMP8, CKS2, TSPOAP1, NUP155, TPST2, PSMA1, ARRB1, AMY2A, SOX4, CD96, PHACTR3, PITX3,
NAA20, THBS1, GHSR, HRK, MNT, ACTL6A, HS3ST5, PSMB3, ADAM9, RPS15, SLC45A2, PSMC4, LOC256374, TICAM2, ZNF462, CXCR3, ZNF423, PDHA1, FLCN, KIF5A, PPFIBP1, HSPA9, ERP44, RPS15A, PLPPR2,
TXNDC8, ISY1-RAB43, CRADD, ZNF573, SEMA3A, IMP4, DPP6, FCGBP, SLC25A22, CELA2B

Decreased fitness (189):
ANKRD49, GPR155, PAPPA, OR51V1, PPTC7, PPM1D, USP10, SPTLC2, GLYR1, SLC4A8, IFNA2, ZNF382, RBMS1, ANXA4, ADCY3, PI4KB, AP3D1, PRKCE, KCNJ6, PRDM4, SGPL1, RAC3, CTAGE1, H1-9P, NAPEPLD,
STX6, GPR174, PPP4R1L, SULT1A1, SLC18B1, OR7A5, SLC17A7, SHLD2, TPMT, SLITRK4, IMPG2, IGFBP6, CACNG4, ATF7IP2, SLC2A4, RNF17, ZFP36L1, AP1S2, ZNF493, CDH5, GUCY1B2, PTPN6, PSAT1, PGM5, ADGRE5,
HASPIN, SLC12A3, INTS12, SERHL2, CASK, SENP5, MOCS2, BCL7A, OR1G1, IFT57, ZNF595, VTA1, NHLH2, CTPS2, RPS6KA1, ZNF124, HLA-C, MDC1, BST1, PROKR2, ZNF529, SIX4, LYRM2, ZBTB3, CETN3,
USP30, BRWD1, PIK3R2, ASRGL1, PSME1, RHOA, ZNF729, STAT5B, HNRNPAB, POC1A, ZNF257, ST3GAL1, RHBDD2, KRT4, STARD8, GIMAP4, MUC7, PLA2R1, RIMS3, CXCR2, ATCAY, PLXNC1, ARHGAP15, COL7A1, ATP10A,
SRPRB, PRDM10, DPYD, SOX10, ARHGEF12, AZIN1, PHKA1, SCN11A, ANXA1, DNM1P46, ZNF236, S100A13, CYP2R1, ZNF860, NPR2, GDF11, BPNT2, VIM, PLAU, DEGS1, UGT2B17, VAMP7, PPP2R5A, ZNF195, STX19,
ELAC1, MON1B, INPP5F, MARCO, PRAG1, TGFB2, OR2B2, FRAT1, SLC37A2, MED30, AGAP3, KDM3A, USP6, PGAM1, HBD, CCR8, EOMES, ZNF680, BRAF, HK3, HARS1, UBE3A, ZNF792, PAWR, SOX6,
PSEN1, TAS2R10, ITGAM, PSKH2, LEPROT, RNF148, WDR83, PLXNB1, S100A6, DMRT3, MADD, MXD4, ZNF101, ZNF681, NUDT9, NES, PDE6D, MRGPRF, TAF4, OGFOD1, BCL2L2, CYP1A2, ATP1A2, JMJD1C, GNAI2,
RET, THBS3, EPAS1, INPP5K, USP1, GTF2A2, RBM19, GGT3P, PRDM2, BMP15, NME1-NME2, IFNA21, SULF1, TAAR2
